Gene set: SSX2
Species: Homo sapiens
Database: Enrichr library BioPlex 2017
Set type: proteins that physically interact with the named protein or belong to its complex
Resource: http://bioplex.hms.harvard.edu/

Genes (14):
AMD1, PRKAR2B, SSX5, CUL7, SSX2B, CDK5RAP2, SSX7, AKAP9, SSX3, LYRM7, SSX6P, METTL18, SESTD1, KIF3A
